Organism: Homo sapiens
Source: Harmonizome dataset DisGeNET Gene-Disease Associations
Set type: disease
Association: gene-disease associations curated from genetic association studies
Measurement: genetic association by data aggregation from genome-wide association and other genetic association studies

Genes (7):
EMD, P2RX7, PIK3CA, PIK3CB, PIK3CD, PIK3CG, PLAT

Gene list: Cerebral Artery Occlusion
Link: https://www.disgenet.org/browser/0/1/0/C0028790
